# Diamide

Organism: Homo sapiens
Source: Harmonizome dataset CTD Gene-Chemical Interactions
Set type: chemical
Association: gene-chemical associations by manual literature curation
Measurement: association by literature curation

Genes (19):
- IL1A (interleukin 1 alpha)
- STAT3 (signal transducer and activator of transcription 3)
- RPTOR (regulatory associated protein of MTOR complex 1)
- CFTR (CF transmembrane conductance regulator)
- TP53 (tumor protein p53)
- RPS6KB1 (ribosomal protein S6 kinase B1)
- MTOR (mechanistic target of rapamycin kinase)
- SOD2 (superoxide dismutase 2)
- RFK (riboflavin kinase)
- TNF (tumor necrosis factor)
- ATP7A (ATPase copper transporting alpha)
- OGG1 (8-oxoguanine DNA glycosylase)
- GCLC (glutamate-cysteine ligase catalytic subunit)
- ATP7B (ATPase copper transporting beta)
- CLU (clusterin)
- HMOX1 (heme oxygenase 1)
- XPA (XPA, DNA damage recognition and repair factor)
- GCLM (glutamate-cysteine ligase modifier subunit)
- OGDH (oxoglutarate dehydrogenase)

Link: http://ctdbase.org/detail.go?type=chem&acc=D003958
